Taranabant
Homo sapiens, DSigDB

Evidence: ChEMBL activity

Targets (2):
- CNR1 (cannabinoid receptor 1)
- CNR2 (cannabinoid receptor 2)
